# hormone receptor binding

Organism: Drosophila melanogaster
Source: Gene Ontology annotations
Aspect: molecular function
Evidence codes: IBA biological aspect of ancestor

Binding to a receptor for a hormone.

Genes annotated directly (1):
- Gpa2 (Glycoprotein hormone alpha 2): enables, IBA

Further genes annotated to more specific terms (1):
- Akh (Adipokinetic hormone)

Identifier: GO:0051427
Parent terms: is a signaling receptor binding
Child terms with annotated genes: peptide hormone receptor binding (1)
